Organism: Homo sapiens
Source: DGIdb

Targets (4):
- CD3D (CD3 delta subunit of T-cell receptor complex): binder; ChEMBL
- GPRC5D (G protein-coupled receptor class C group 5 member D): antibody, binder; ChEMBL, GuideToPharmacology
- CD3E (CD3 epsilon subunit of T-cell receptor complex): binder; ChEMBL
- CD3G (CD3 gamma subunit of T-cell receptor complex): binder; ChEMBL

Compound: TALQUETAMAB
